Organism: Homo sapiens
Source: Enrichr library CCLE Proteomics 2020
Set type: proteins with high abundance in a cell line or tissue by mass spectrometry
Resource: https://portals.broadinstitute.org/ccle

Genes (458):
KANK4, ARL6IP6, MRC2, TPM1, VEGFC, NTMT1, LTBP2, ITGAX, UPK2, YWHAG, USP10, THADA, PSMB4, BNC1, GBE1, TELO2, PSMB1, ATXN10, RECQL, NEK7, TUBB1, STK39, EFHD2, RBMS3, ARPC2,
PPP2R1A, TUBA1C, TBC1D20, EEF1G, MTMR7, UEVLD, CD34, MYL9, ELP4, CNN2, CDK17, VPS28, SAC3D1, LPIN2, MTR, NCKIPSD, PPP1R3G, POP5, KIF16B, NCDN, KIF1C, IFT57, PSMA3, ZNF827, RAB5IF,
WDR1, MDGA1, PPME1, RPTN, PTAR1, RAI14, HOXC4, OGFR, AGO3, CCDC82, DVL3, NXN, RNF166, IFT46, DPYSL2, CCDC22, NCAPG, PXMP2, APIP, SEC14L2, COMMD2, ZBTB20, TUBB6, TBC1D13, MIER1,
PANK1, BCAS4, NMT2, GNB5, CCDC88A, ATG101, KPNA3, MAP4K4, TRAPPC2, SNTA1, KPNA4, SELENOO, BCAR1, ISG20, CST1, RIC8A, VCL, IQGAP3, TGM2, COL4A2, AP3D1, CNN3, NOL4, TRAPPC3, TDP1,
MEGF6, BECN1, POTEI, RB1, USP4, AP3S1, AAR2, EEF1AKMT1, BCAR3, COPE, VPS29, DIAPH3, NEDD1, DCK, CDKL5, SMOX, GNAS, UAP1, KIFBP, UBE4B, INPPL1, DPYSL3, MYOM2, PDZD2, CDS2,
MFAP3, PANK2, ZFHX3, TLR9, GNB1L, BRCC3, NUDCD1, CENPM, COMMD8, ARHGEF28, IRX2, EPHA6, NDRG3, SP7, MAPK7, FAM114A1, COPZ2, NCAPD2, SAAL1, OTUB1, CSNK1D, FAM50A, LRRC40, GPRIN1, EPHA2,
DYNLT1, CRYZL1, EIF5, VPS13B, ANXA6, PCDHGC3, AGTPBP1, EPSTI1, WDR54, PARVA, PKLR, KANK2, PPP6C, DTD1, PIBF1, FOCAD, CXCL8, TRIM5, RPS23, PSMB3, CEP290, TMOD2, MMP7, ZSWIM9, KNTC1,
DAPK3, DCAF10, IRF7, COPS7A, LRRC14, TRIP6, PACS1, DCTN5, BTN2A1, OTX2, SMC2, TRIM44, TXNL4B, TSC1, RGL3, PHLDB1, TMEM39A, CD99L2, COPS5, ODAD2, ACTR1A, MRI1, PTX3, PSMF1, COL4A5,
UPF2, TRIO, ELP6, PRKD1, MAPRE2, VPS35L, MAPRE1, RABL2B, OCC1, COPS6, DPH7, WDR45, SNX7, MCC, SAMHD1, MED16, PDLIM5, SNX4, TDRD7, COMMD10, PEDS1, KCTD5, GMPPB, COMMD7, GINS4,
PDS5B, GOLT1B, CARD11, GAS6, FHIP1B, ARAP3, DNMBP, PELO, CTIF, IFI27L2, COMMD9, NCAPD3, EIF4G3, MINK1, THOP1, AHCY, VGLL3, KIF15, TBC1D10B, DGKD, STARD9, GSS, LRCH2, CCDC57, RANGAP1,
RRM1, MACF1, AP4B1, MTMR1, TGFB1I1, SNX33, SHPK, KMT5A, RSU1, ACTR3, RASAL2, CDC42EP2, LIG4, MIDN, TNIP3, TAGLN, CTTNBP2NL, SCHIP1, FCHSD2, ARHGAP18, TUSC1, CLMB, SLFN11, ARHGAP17, DCBLD2,
KPNA1, KCTD12, EML6, SHMT1, NAPB, UBA3, CD70, PPP6R3, RWDD1, STARD4, PSMA2, TEX30, FBLIM1, RIN2, CNOT11, ATM, ARHGEF10, RBBP9, SRR, POLA2, NEGR1, DCTN3, FER1L4, CELF1, PSMB2,
IPO5, PSMA8, SLC4A8, TUBB3, MYH7B, MTHFD1, PLAAT3, ANKRD31, TUBB4B, PRICKLE2, WDR44, ERC1, TSC2, MYO9A, PCNA, KIF3A, COPZ1, DYNC2I2, RRAS2, JMJD6, HYI, IGFBP4, TRMT61A, LRRC20, AK5,
FTO, NAA40, OSBPL2, OGFOD1, FHL1, APAF1, IFT52, PIGU, MYT1L, NRAS, MYO1C, EFHB, PSMA7, CPA4, GNA12, YWHAH, PTEN, SLC36A4, EHD4, SEPTIN8, CSE1L, CAP2, ADSL, KTI12, FOXC2,
SEPTIN2, PLS3, SMURF2, CHRAC1, NCAPH2, EFEMP1, ITFG2, FLNC, RAP1GDS1, ELMO2, CBL, AASDHPPT, FEN1, ARFGAP1, EIF2B2, PLCZ1, ASAP1, YWHAB, RNF213, IL1B, RGS20, B4GALT7, BSN, HRAS, RBL1,
ARAP1, EIF2AK4, LDHA, ORMDL1, SIRAL2, EML3, MAPK6, KIF5B, TRIM21, CHAC1, IMPA1, ILK, CDH13, DCTN1, TOX2, COPS4, TMX4, TUBA1B, NDC80, DLX3, MPP2, GPCPD1, PTPN14, GDI1, METTL5,
SERPINB8, PLCB3, IL1A, MPHOSPH9, ANKRD50, TPM2, CLIC4, SRGAP1, TEAD1, CNOT1, ANXA3, ACO1, PSMA4, PSMD13, PSMD14, TRIOBP, CPNE1, PLCG1, YWHAE, RBX1, WASHC2A, POLD1, PSMA6, SMYD5, SET,
PAIP2, TUBA3C, PPP1CA, NAP1L4, ATG2A, STK17A, CAP1, FLNA, WWP1, ADISSP, MYH11, RIC8B, NANP, ARHGDIA, ITCH, SGTB, PKM, KCTD21, CYBA, COTL1, CIP2A, LAYN, C10orf88, NSFL1C, PYGO1,
TMEM129, TRIB3, AKAP12, RIPOR1, MYH9, RALGPS2, MAP3K20, TXLNB

Gene list: T24 URINARY TRACT TenPx37
